pancreatic solid pseudopapillary carcinoma
Danio rerio, Alliance of Genome Resources disease annotations

A pancreatic carcinoma that is characterized by its papillary architecture.

Identifier: DOID:6827
Parent terms: is a pancreatic carcinoma
Evidence codes: IEA electronic annotation

Associated genes (1):
- ccnd1 (cyclin D1): marker via orthology, IEA based on CCND1 (Hsa)
